# Motor Cortex-cluster-SST+ KLHL1+ Layer 5-6 GABAergic Neuron

Organism: Homo sapiens
Source: Enrichr library Azimuth 2023
Set type: marker genes of a cell type
Resource: https://azimuth.hubmapconsortium.org/

Genes (9):
- ADAMTS20 (ADAM metallopeptidase with thrombospondin type 1 motif 20)
- ADGRL2 (adhesion G protein-coupled receptor L2)
- DCN (decorin)
- KLHL1 (kelch like family member 1)
- KLHL14 (kelch like family member 14)
- NDST4 (N-deacetylase and N-sulfotransferase 4)
- ROBO1 (roundabout guidance receptor 1)
- SOX6 (SRY-box transcription factor 6)
- UNC13C (unc-13 homolog C)
